WP_SARS_COV_2_AND_COVID_19_PATHWAY
Homo sapiens, MSigDB 2026.2.Hs, WikiPathways

SARS CoV 2 and COVID 19 pathway

Exact source: WP4846

Members (10):
ACE2, SLC6A19, SCARB1, FURIN, ACAT1, TMPRSS4, TMPRSS2, TLR7, NRP1, CTSL
